Organism: Homo sapiens
Source: Harmonizome dataset PFOCR Pathway Figure Associations 2024
Set type: pathway
Association: protein-pathway associations extracted from figures in published literature
Measurement: association by literature curation

Genes (14):
- ABCB1 (ATP binding cassette subfamily B member 1)
- CPZ (carboxypeptidase Z)
- CTNNB1 (catenin beta 1)
- EIF2A (eukaryotic translation initiation factor 2A)
- PGP (phosphoglycolate phosphatase)
- RAF1 (Raf-1 proto-oncogene, serine/threonine kinase)
- RHOA (ras homolog family member A)
- ROCK1 (Rho associated coiled-coil containing protein kinase 1)
- SGK1 (serum/glucocorticoid regulated kinase 1)
- STAT3 (signal transducer and activator of transcription 3)
- TRPC1 (transient receptor potential cation channel subfamily C member 1)
- TRPC4 (transient receptor potential cation channel subfamily C member 4)
- TRPC5 (transient receptor potential cation channel subfamily C member 5)
- TRPV1 (transient receptor potential cation channel subfamily V member 1)

Set: PMC10949864__F2
Cancer-associated alterations of Ca2+ fluxes at acidic tumor microenvironment and targets (Pathway Figure Optical Character Recognition, )
Study: PMC10949864
Link: https://pfocr.wikipathways.org/figures/PMC10949864__F2.html
